Organism: Candida albicans SC5314
Source: Gene Ontology annotations
Aspect: cellular component
Evidence codes: IBA biological aspect of ancestor; IDA direct assay; IEA electronic annotation

Genes annotated directly (19):
- BCR1 (transcription factor BCR1): located in, IDA PMID:22265407
- BRG1 (GATA-type transcription factor BRG1): located in, IDA PMID:22265407
- CAALFM_C306150WA (uncharacterized protein): located in, IEA | is active in, IBA
- CBF1 (Cbf1p): colocalizes with, IDA PMID:20231876
- CTA24 (Cta24p): located in, IDA PMID:22923044
- CTA26 (Cta26p): located in, IDA PMID:22923044
- EFG1 (KilA-N domain-containing central transcriptional regulator EFG1): located in, IDA PMID:22265407
- FHL1 (Fhl1p): colocalizes with, IDA PMID:20231876
- HMO1 (Hmo1p): colocalizes with, IDA PMID:20231876
- IFH1 (Ifh1p): colocalizes with, IDA PMID:20231876
- MCM1 (transcription factor): located in, IDA PMID:18303948
- NDT80 (transcription factor): located in, IDA PMID:22265407
- RAP1 (DNA-binding transcription factor): colocalizes with, IDA PMID:20231876
- RCA1 (Rca1p): located in, IDA PMID:22253597
- ROB1 (Zn(II)2Cys6 transcription factor ROB1): located in, IDA PMID:22265407
- TBF1 (Tbf1p): colocalizes with, IDA PMID:20231876
- TEC1 (transcription factor TEC1): located in, IDA PMID:22265407
- TLO9 (Tlo9p): located in, IDA PMID:22923044
- WOR1 (transcription factor WOR1): located in, IDA PMID:18303948

Genes annotated directly: located in, IEA (86):
BRN1, CAALFM_C105230WA, CAALFM_C106630WA, CAALFM_C109840CA, CAALFM_C110920WA, CAALFM_C111090CA, CAALFM_C112350WA, CAALFM_C202120WA, CAALFM_C202150CA, CAALFM_C208380CA, CAALFM_C302260CA, CAALFM_C402090CA, CAALFM_C403740WA, CAALFM_C405630WA, CAALFM_C406450WA, CAALFM_C407060WA, CAALFM_C505350WA, CAALFM_C601920CA, CAALFM_C602310WA, CAALFM_C602880WA, CAALFM_C700250CA, CAALFM_C701210CA, CAALFM_CR05550CA, CAP1, CDC28,
CDC45, CDC47, CDC48, CDC54, CDC6, CKA1, CLB2, CTF18, DDC1, DPB2, GCN5, GLC7, HAT1, HDA1, HOG1, HST1, HST2, HST3, INO80, KIN28, LIG4, MAD2, MCM2, MCM3, MCM6,
MEC1, ORC1, ORC2, ORC3, ORC5, PIF1, POL1, POL30, PR26, PSF2, PSF3, RAD52, RFA1, RFX1, RPD31, RPN12, RPO21, RPT2, RRP6, RTT109, SAP190, SEN1, SIT4, SKN7, SMC2,
SMC4, SPT7, SPT8, SSU72, SWI6, TOP2, TOR1, TUP1, YBL053, YPK1, ZCF19

Genes annotated directly: is active in, IBA (38):
SIZ1, ECO1, HIR1, IRR1, PDS5, ESA1, CAALFM_C402570CA, CAALFM_C402700WA, CAALFM_C103790CA, ADR1, CPH2, CAALFM_C301310WA, SAS3, DCC1, ZMS1, HIR2, ISW2, TYE7, FUN30, HMS1, VPS75, CAALFM_C402690WA, CAALFM_C400260WA, TRY5, CAALFM_C105750CA,
MET32, BDF1, SLR1, CAALFM_C107340WA, SIN3, NAP1, STH1, FGR3, SNF2, NRG1, ASF1, SET2, CAALFM_C103360WA

Further genes annotated to more specific terms (108):
ACT1, ADA2, APC1, ARP4, ARP5, ARP7, ARP8, ARP9, BRE1, C1_06760C_A, CAALFM_C101590CA, CAALFM_C102940CA, CAALFM_C104180WA, CAALFM_C107980CA, CAALFM_C110330CA, CAALFM_C203900CA, CAALFM_C204130WA, CAALFM_C204620WA, CAALFM_C204780WA, CAALFM_C205510CA, CAALFM_C208720WA, CAALFM_C209880CA, CAALFM_C303100CA, CAALFM_C303150WA, CAALFM_C304540CA,
CAALFM_C307050WA, CAALFM_C401130CA, CAALFM_C401780CA, CAALFM_C405230CA, CAALFM_C405340WA, CAALFM_C407220CA, CAALFM_C502620CA, CAALFM_C503830CA, CAALFM_C601220CA, CAALFM_C601850WA, CAALFM_C603290WA, CAALFM_C603950CA, CAALFM_C700450CA, CAALFM_C702110WA, CAALFM_C703620CA, CAALFM_CR03940WA, CAALFM_CR04450CA, CAALFM_CR06450WA, CAALFM_CR06780WA, CDC68, CGA1, COB, CSE4, DPB4, EAF3,
EAF6, EAF7, EPL1, ESC4, HAT2, HFL1, HHF1, HHF22, HHO1, HHT1, HHT2, HHT21, HOS1, HOS2, HTA1, HTA2, HTA3, NBN1, NGG1, NPL6, NRI1, NRI2, NUP85, PHO23, POB3,
PST3, RAD6, RPD3, RSC2, RSC4, RSC58, RSC8, RSC9, RVB1, RVB2, SAS2, SET3, SFH1, SNF12, SNF5, SNF6, SPT20, SPT3, SPT6, SSN3, SWC4, SWI1, SWR1, TAF10, TAF12,
TAF12L, TAF14, TRA1, UBC9, UME1, VID21, YAF9, YCS4

GO term: chromatin
The ordered and organized complex of DNA, protein, and sometimes RNA, that forms the chromosome.
Identifier: GO:0000785
Parent terms: is a cellular anatomical structure; part of chromosome
Child terms with annotated genes: histone acetyltransferase complex (34); nucleosome (11); euchromatin (5); heterochromatin (28); nucleolar chromatin (2); Swi5-Sfr1 complex (1); HULC complex (2); Set3 complex (3); FACT complex (2); CENP-A containing chromatin (5); Rpd3L-Expanded complex (11); SWI/SNF superfamily-type complex (41); Sin3-type complex (12)
